Organism: Macaca mulatta
Source: Gene Ontology annotations
Aspect: molecular function
Evidence codes: IEA electronic annotation

Genes annotated directly (2):
- PLAUR (plasminogen activator, urokinase receptor): enables, IEA
- VTN (vitronectin): enables, IEA

Further genes annotated to more specific terms (8):
- EMILIN1 (elastin microfibril interfacer 1)
- ITGA10 (integrin subunit alpha 10)
- ITGA1 (integrin subunit alpha 1)
- ITGA11 (integrin subunit alpha 11)
- ITGA2 (integrin subunit alpha 2)
- SVEP1 (sushi, von Willebrand factor type A, EGF and pentraxin domain containing 1)
- MADCAM1 (mucosal vascular addressin cell adhesion molecule 1)
- ITGB1 (integrin subunit beta 1)

GO term: cell-matrix adhesion mediator activity
The binding by a cell-adhesion protein on the cell surface to an extracellular matrix component, to mediate adhesion of the cell to the extracellular matrix.
Identifier: GO:0098634
Synonyms: cell-matrix adhesion molecule; protein binding involved in cell-matrix adhesion
Parent terms: is a cell adhesion mediator activity
Child terms with annotated genes: collagen binding involved in cell-matrix adhesion (5); integrin binding involved in cell-matrix adhesion (3)
